microRNA set: CUGCUAG
Species: Gallus gallus
Database: miEAA, miRBase Seed family mature

microRNAs (1):
- gga-miR-6655-5p
